venous tributary occlusion of retina
Mus musculus, Alliance of Genome Resources disease annotations

An obstruction occurring within any of the branches of the central retinal vein.

Identifier: DOID:13514
Synonyms: branch retinal occlusion; Branch Retinal Vein Occlusion; Branch retinal vein thrombosis; BRVO; BRVT; BVO
Parent terms: is a retinal vein occlusion; is a retinal vascular occlusion
Evidence codes: IEA electronic annotation

Associated genes (2):
- Itga2 (integrin alpha 2): implicated via orthology, IEA based on ITGA2 (Hsa)
- Serpinf1 (serine (or cysteine) peptidase inhibitor, clade F, member 1): marker via orthology, IEA based on SERPINF1 (Hsa)
